# cortical microtubule cytoskeleton

Organism: Homo sapiens
Source: Gene Ontology annotations
Aspect: cellular component
Evidence codes: IDA direct assay; IEA electronic annotation

The portion of the microtubule cytoskeleton that lies just beneath the plasma membrane.

Genes annotated directly (3):
- CLASP2 (cytoplasmic linker associated protein 2): located in, IEA
- CLASP1 (cytoplasmic linker associated protein 1): located in, IDA PMID:12837247; IEA
- MAPRE1 (microtubule associated protein RP/EB family member 1): located in, IDA PMID:15631994

Further genes annotated to more specific terms (2):
- NUMA1 (nuclear mitotic apparatus protein 1)
- PDE4DIP (phosphodiesterase 4D interacting protein)

Identifier: GO:0030981
Parent terms: is a cortical cytoskeleton; part of microtubule cytoskeleton
Child terms with annotated genes: cortical microtubule (3)
